Organism: Homo sapiens
Source: Probes & Drugs

Targets (5):
- CHRM3 (cholinergic receptor muscarinic 3): agonist; biochemical pActivity 8.3
- CHRM4 (cholinergic receptor muscarinic 4): agonist; biochemical pActivity 8.6
- CHRM1 (cholinergic receptor muscarinic 1): agonist; biochemical pActivity 9.9
- CHRM5 (cholinergic receptor muscarinic 5): agonist; biochemical pActivity 8.3
- CHRM2 (cholinergic receptor muscarinic 2): agonist; biochemical pActivity 10.1

Compound: NNC 11-1585
